Organism: Mus musculus
Source: miEAA, GO Annotations indirect mature

microRNAs (89):
- mmu-let-7b-5p
- mmu-miR-10a-5p
- mmu-miR-10b-5p
- mmu-miR-1187
- mmu-miR-1198-5p
- mmu-miR-1199-5p
- mmu-miR-124-3p
- mmu-miR-132-3p
- mmu-miR-135b-5p
- mmu-miR-142a-3p
- mmu-miR-143-3p
- mmu-miR-148a-3p
- mmu-miR-148b-3p
- mmu-miR-149-5p
- mmu-miR-152-3p
- mmu-miR-15a-5p
- mmu-miR-17-5p
- mmu-miR-1955-3p
- mmu-miR-1960
- mmu-miR-1971
- mmu-miR-1981-5p
- mmu-miR-19b-3p
- mmu-miR-203-3p
- mmu-miR-205-5p
- mmu-miR-24-3p
- mmu-miR-26a-5p
- mmu-miR-291a-3p
- mmu-miR-294-5p
- mmu-miR-295-5p
- mmu-miR-297a-5p
- mmu-miR-297b-3p
- mmu-miR-297b-5p
- mmu-miR-297c-5p
- mmu-miR-301b-3p
- mmu-miR-3072-3p
- mmu-miR-3076-5p
- mmu-miR-3097-3p
- mmu-miR-30e-5p
- mmu-miR-3110-5p
- mmu-miR-324-3p
- mmu-miR-329-3p
- mmu-miR-338-5p
- mmu-miR-344b-3p
- mmu-miR-3473c
- mmu-miR-3473d
- mmu-miR-3572-3p
- mmu-miR-362-3p
- mmu-miR-380-3p
- mmu-miR-425-5p
- mmu-miR-431-5p
- mmu-miR-465a-5p
- mmu-miR-465b-5p
- mmu-miR-465c-5p
- mmu-miR-466a-3p
- mmu-miR-466a-5p
- mmu-miR-466d-3p
- mmu-miR-466d-5p
- mmu-miR-466e-3p
- mmu-miR-466e-5p
- mmu-miR-466f-3p
- mmu-miR-466i-3p
- mmu-miR-466i-5p
- mmu-miR-466k
- mmu-miR-466l-5p
- mmu-miR-466n-3p
- mmu-miR-466p-5p
- mmu-miR-467f
- mmu-miR-467g
- mmu-miR-5101
- mmu-miR-511-3p
- mmu-miR-5125
- mmu-miR-541-5p
- mmu-miR-665-3p
- mmu-miR-669b-5p
- mmu-miR-669e-5p
- mmu-miR-669f-3p
- mmu-miR-669h-3p
- mmu-miR-669k-3p
- mmu-miR-669m-3p
- mmu-miR-674-5p
- mmu-miR-686
- mmu-miR-692
- mmu-miR-694
- mmu-miR-703
- mmu-miR-706
- mmu-miR-717
- mmu-miR-7a-5p
- mmu-miR-7b-5p
- mmu-miR-9-5p

microRNA set: positive regulation of neuron migration (GO:2001224)
